Organism: Caenorhabditis elegans
Source: WormEnrichr library Coexpression Predicted GO Biological Process 2018
Set type: genes predicted for the term from their co-expression with genes already linked to it

Genes (169):
src-1, apr-1, lin-66, pbrm-1, emb-5, rbr-2, rme-6, afd-1, sax-3, unc-71, lrp-2, set-2, ptp-3, tlk-1, hmp-1, sup-26, icp-1, him-1, pkn-1, dpy-28, sftb-1, smc-4, sma-1, apc-17, lex-1,
lrk-1, cdc-25.2, lin-38, mtm-3, cht-1, dpy-22, taf-1, cdl-1, hmr-1, lin-12, lin-36, coh-1, dpy-26, pop-1, sax-2, mcm-7, ced-11, gck-4, spat-3, gex-2, rgr-1, cam-1, nurf-1, met-1, daf-1,
chd-3, myrf-2, ebax-1, bet-1, ubr-5, cbp-1, zfp-1, soap-1, pqe-1, pat-3, npp-3, tol-1, hcp-6, sor-1, ain-2, let-418, evl-14, amx-1, snrp-200, lam-2, atm-1, ama-1, sop-2, npp-8, sea-2,
swan-1, nono-1, top-2, panl-3, alg-2, unc-37, jmjd-2, vab-1, epg-7, unc-84, dpy-27, cdc-14, srgp-1, mrck-1, nrde-3, phf-10, magi-1, isw-1, smk-1, cdh-4, dsh-2, nsy-1, mes-4, gei-4, egl-27,
npp-21, tba-1, epg-2, spc-1, F33H2.3, sdc-1, sdc-3, mep-1, arid-1, xpo-1, lam-1, lin-15B, spt-5, plx-1, atg-2, lsy-12, ten-1, eya-1, capg-1, unc-34, ccar-1, spdl-1, cnt-2, sam-10, let-765,
ric-8, mel-28, dcp-66, lgl-1, ani-1, kle-2, sur-2, cls-3, ctr-9, git-1, hel-1, let-19, let-526, grdn-1, pole-1, ced-9, set-16, wnk-1, mec-8, scc-3, asd-1, unc-40, zen-4, pqn-80, mcd-1,
ccr-4, spr-4, let-711, lin-13, npp-10, elks-1, tam-1, mab-20, hlh-2, set-26, spr-5, swsn-1, prp-8, efn-4, ssl-1, crb-1, gon-4, syd-2, trr-1

Gene list: negative regulation of nematode larval development (GO:0061064)
